# PD230928

Organism: Homo sapiens
Source: Probes & Drugs

Targets (4):
- AMPC: biochemical pActivity 5.35
- ALDH1A1 (aldehyde dehydrogenase 1 family member A1): biochemical pActivity 6.1
- CRHBP (corticotropin releasing hormone binding protein): biochemical pActivity 5.29
- CRHR2 (corticotropin releasing hormone receptor 2): biochemical pActivity 5.29
